Organism: Homo sapiens
Source: miEAA, miRWalk GO mature

microRNAs (173):
hsa-let-7a-5p, hsa-let-7b, hsa-let-7b-5p, hsa-let-7c, hsa-let-7c-5p, hsa-let-7d-5p, hsa-let-7e, hsa-let-7e-5p, hsa-let-7f-5p, hsa-let-7g, hsa-let-7g-5p, hsa-miR-1-3p, hsa-miR-100-5p, hsa-miR-101-3p, hsa-miR-103a-3p, hsa-miR-106a-5p, hsa-miR-106b-5p, hsa-miR-107, hsa-miR-10a-5p, hsa-miR-10b-5p, hsa-miR-122-5p, hsa-miR-1229-3p, hsa-miR-124-3p, hsa-miR-125a-5p, hsa-miR-125b-5p,
hsa-miR-126-3p, hsa-miR-1260b, hsa-miR-127-3p, hsa-miR-128-3p, hsa-miR-1296-5p, hsa-miR-1301-3p, hsa-miR-1303, hsa-miR-130a-3p, hsa-miR-130b-3p, hsa-miR-132-3p, hsa-miR-133a-3p, hsa-miR-133b, hsa-miR-134-5p, hsa-miR-137-3p, hsa-miR-140-3p, hsa-miR-140-5p, hsa-miR-141-3p, hsa-miR-143-3p, hsa-miR-144-3p, hsa-miR-145-5p, hsa-miR-146b-5p, hsa-miR-147a, hsa-miR-148a-3p, hsa-miR-148b-3p, hsa-miR-149-3p,
hsa-miR-149-5p, hsa-miR-150-5p, hsa-miR-152-3p, hsa-miR-155-5p, hsa-miR-15a-5p, hsa-miR-15b-5p, hsa-miR-16-5p, hsa-miR-17-3p, hsa-miR-17-5p, hsa-miR-181a-5p, hsa-miR-181b-5p, hsa-miR-181c-5p, hsa-miR-183-5p, hsa-miR-185-5p, hsa-miR-186-5p, hsa-miR-18a-3p, hsa-miR-18a-5p, hsa-miR-191-5p, hsa-miR-192-5p, hsa-miR-193b-3p, hsa-miR-195-5p, hsa-miR-197-3p, hsa-miR-199a-3p, hsa-miR-19a-3p, hsa-miR-19b-3p,
hsa-miR-200b-3p, hsa-miR-200c-3p, hsa-miR-204-5p, hsa-miR-205-5p, hsa-miR-206, hsa-miR-20a-5p, hsa-miR-20b-5p, hsa-miR-21-5p, hsa-miR-214-3p, hsa-miR-215-5p, hsa-miR-216a-5p, hsa-miR-217-5p, hsa-miR-22-3p, hsa-miR-221-3p, hsa-miR-222-3p, hsa-miR-223-3p, hsa-miR-224-5p, hsa-miR-23a-3p, hsa-miR-23b-3p, hsa-miR-24-3p, hsa-miR-26a-5p, hsa-miR-26b-5p, hsa-miR-27a-3p, hsa-miR-27b-3p, hsa-miR-29a-3p,
hsa-miR-29b-3p, hsa-miR-29c-3p, hsa-miR-301b-3p, hsa-miR-302d-3p, hsa-miR-30a-5p, hsa-miR-30b-5p, hsa-miR-30c-5p, hsa-miR-30d-5p, hsa-miR-31-5p, hsa-miR-320a-3p, hsa-miR-324-3p, hsa-miR-324-5p, hsa-miR-326, hsa-mir-328, hsa-miR-328-3p, hsa-miR-330-3p, hsa-miR-331-3p, hsa-miR-335-5p, hsa-miR-338-3p, hsa-miR-339-5p, hsa-miR-33a-5p, hsa-miR-340-5p, hsa-miR-342-3p, hsa-miR-346, hsa-miR-34a-5p,
hsa-miR-34b-3p, hsa-miR-34b-5p, hsa-miR-34c-5p, hsa-miR-361-5p, hsa-miR-362-3p, hsa-miR-369-5p, hsa-miR-370-3p, hsa-miR-372-3p, hsa-miR-373-3p, hsa-miR-375-3p, hsa-miR-378a-3p, hsa-miR-378a-5p, hsa-miR-383-5p, hsa-miR-421, hsa-miR-423-3p, hsa-miR-424-5p, hsa-miR-425-5p, hsa-miR-449a, hsa-miR-449b-5p, hsa-miR-484, hsa-miR-503-5p, hsa-miR-504-5p, hsa-miR-505-3p, hsa-mir-520c, hsa-miR-520c-3p,
hsa-miR-520g-3p, hsa-miR-520h, hsa-miR-562, hsa-miR-590-3p, hsa-miR-608, hsa-miR-615-3p, hsa-miR-622, hsa-miR-633, hsa-miR-652-3p, hsa-miR-663a, hsa-miR-7-5p, hsa-miR-708-5p, hsa-miR-744-5p, hsa-miR-760, hsa-miR-877-3p, hsa-miR-877-5p, hsa-miR-9-5p, hsa-miR-92a-3p, hsa-miR-93-3p, hsa-miR-93-5p, hsa-miR-96-5p, hsa-miR-98-5p, hsa-miR-99a-5p

microRNA set: GO0010628 positive regulation of gene expression
